Organism: Homo sapiens
Source: Harmonizome dataset GeneRIF Biological Term Annotations
Set type: biological term
Association: gene-biological term associations from literature-supported statements describing functions of genes
Measurement: association by literature curation

Genes (274):
HDAC1, PRDX1, PROC, PROX1, PTGS2, RNU1-1, CHGB, BCL3, IGFBP1, LCN2, PIM3, P2RY2, CD74, FCN1, RIGI, JUN, SLC6A4, HLA-B, FSHB, PRKG1, IFNG, COL18A1, IL6, GCNT1, CCND1,
AGT, BRMS1, SERPING1, SHANK2, PIK3R1, CD81, INSR, TNF, FLT3LG, CYP7A1, APOC3, ABCA1, NFATC1, TLR7, CCN2, TGFB2, NPM1, CALCRL, MIR17HG, MMP9, HGF, GSTA1, RSF1, CDKN1A, GCKR,
MIF, MMP3, STAT3, KRT17, IL24, RCAN1, ENTPD1, SRD5A2, POLR2A, BIRC5, FOXP3, CASP3, SPP1, APCS, MLH1, CRP, ESR1, SLC1A3, SNCA, MMP1, GCK, TPT1, HIF1A, TGFB1, FLT1,
ITGB1, GH1, NFIX, CXCL11, IL17A, CXCR3, CYP27A1, IFNB1, LEP, APP, BIRC2, RAMP1, VDR, MAPK3, AGER, IER3IP1, SERPINE1, BMP7, NOL3, SCARB1, UGT2B15, LIPG, CDKN2A, MMP12, MCL1,
GADD45A, PLA2G4A, PARP1, SFN, FBXW7, BMP4, TAC1, FGF21, PRKN, S100A9, HLCS, PLAU, ANXA5, MAPK1, MASP1, RECQL5, PTX3, POU5F1P3, HMGB1, DLX3, NCOR1, DRD1, IDH2, HGS, SAA1,
BRAF, SLC5A5, SPG21, SLC6A6, WNT3A, VCAM1, TEK, CYP19A1, TLR4, L1CAM, BAD, CCL2, HTN3, EGR1, FLG, GARS1, DIS3, RHOA, ETS1, CAV1, TP53, RNF114, MDM2, CCL5, SOD1,
TNFSF10, CXCL9, RET, CEBPB, ABCC8, CD36, EDN1, AIMP1, TARDBP, BST2, FGFR1, DEFB4A, APOE, MMP2, CCR7, COL3A1, CDH2, NFKB1, SLC22A12, CEBPA, CXCL8, GRP, SREK1, MGMT, IGFBP4,
ELN, LAMC3, FOXO4, COL8A2, ANGPT1, PIK3CA, ANGPT2, CTCF, STAT1, CLU, ITGAM, CDC25C, MIR146B, PTH1R, ITGAV, IL4, FN1, RLIM, PGR, SOX9, CD274, ERBB2, IL1B, F2, PCSK7,
PRKRA, TNFRSF11B, NFE2L2, TP73, ALAD, BMP2, PLAUR, PRKCB, SREBF1, RAF1, AKT1, CXCL10, CREBBP, IGFBP2, CGA, ALDH2, MECOM, PXN, SNX6, CASP8, ESR2, MSH2, MYC, RAMP2, CD83,
FURIN, GCNT3, PTGER2, GNRHR, ICAM1, CDKN2AIP, FOXO1, PPARG, APOBEC3G, IGF1, DEFA1, GIPC1, CTNND1, INS, IL1A, LTF, INHBA, NOS3, MIR449A, ROCK1, ACHE, RHO, NKX3-2, CASP9, S100A6,
PON1, GNRH1, ALB, DNAJB1, STAB2, PLTP, IDH1, CFH, ABCG2, VEGFA, SELE, PRL, ELK1, ADRB1, IRF4, KRT18, PTGER4, PCSK5, PTK6, ERCC2, TBXA2R, SIX1, RRM2B, BAX

Gene set: dosedependent
